Organism: Homo sapiens
Source: DSigDB
Evidence: PubChem bioassay activity

Targets (1):
- EHMT2 (euchromatic histone lysine methyltransferase 2): Potency 25.1189 uM

Compound: olprinone hydrochloride
